Organism: Mus musculus
Source: Mouse Genome Informatics, Mammalian Phenotype annotations of single-gene genotypes

Genes whose perturbation gives this phenotype (3):
- Sox17 (SRY (sex determining region Y)-box 17): Sox17<tm1Ysk>/Sox17<+> PMID:28432216
- Klb (klotho beta): Klb<tm1Yin>/Klb<tm1Yin> PMID:16075061
- Shh (sonic hedgehog signaling molecule): Shh<tm1(EGFP/cre)Cjt>/Shh<tm1(EGFP/cre)Cjt> PMID:28432216

Phenotype: small gallbladder
reduced size of the gall bladder, the organ that serves as a storage reservoir for bile
Identifier: MP:0005675
Synonyms: decreased gallbladder size; small cholecyst; small gall bladder
Parent terms: is a abnormal gallbladder size
